# Fasting glucose-related traits (interaction with BMI)

Organism: Homo sapiens
Source: Harmonizome dataset GWAS Catalog SNP-Phenotype Associations
Set type: phenotype
Association: gene-phenotype associations by manual GWAS curation
Measurement: genetic association by data aggregation from genome-wide association and other genetic association studies

Genes (23):
- G6PC2 (glucose-6-phosphatase catalytic subunit 2)
- MTNR1B (melatonin receptor 1B)
- GCKR (glucokinase regulator)
- SLC30A8 (solute carrier family 30 member 8)
- MRPL33 (mitochondrial ribosomal protein L33)
- CRY2 (cryptochrome circadian regulator 2)
- TCF7L2 (transcription factor 7 like 2)
- ARAP1 (ArfGAP with RhoGAP domain, ankyrin repeat and PH domain 1)
- DPYSL5 (dihydropyrimidinase like 5)
- LINC00261 (long independently transcribed non-coding RNA 261)
- MADD (MAP kinase activating death domain)
- SLC2A2 (solute carrier family 2 member 2)
- CTD-2337A12.1
- ADCY5 (adenylate cyclase 5)
- PLUT (PDX1 associated lncRNA, upregulator of transcription)
- FADS1 (fatty acid desaturase 1)
- PROX1-AS1 (PROX1 antisense RNA 1)
- LOC157273 (uncharacterized LOC157273)
- GRB10 (growth factor receptor bound protein 10)
- RREB1 (ras responsive element binding protein 1)
- IGF2BP2 (insulin like growth factor 2 mRNA binding protein 2)
- GLIS3 (GLIS family zinc finger 3)
- KDM2B (lysine demethylase 2B)

Link: https://www.ebi.ac.uk/gwas/search?query=Fasting glucose-related traits (interaction with BMI)
